# slc26a3

Organism: Homo sapiens
Source: Harmonizome dataset GeneRIF Biological Term Annotations
Set type: biological term
Association: gene-biological term associations from literature-supported statements describing functions of genes
Measurement: association by literature curation

solute carrier family 26 (anion exchanger), member 3. The protein encoded by this gene is a transmembrane glycoprotein that transports chloride ions across the cell membrane in exchange for bicarbonate ions. It is localized to the mucosa of the lower intestinal tract, particularly to the apical membrane of columnar epithelium and some goblet cells. The protein is essential for intestinal chloride absorption, and mutations in this gene have been associated with congenital chloride diarrhea. [provided by RefSeq, Oct 2008] (NCBI Entrez Gene Database, 1811)

Genes (6):
CFTR IFNG NHERF4 PDZK1 SLC26A3 SLC9A3
